antibiotic biosynthetic process
Danio rerio, ZFIN single-gene phenotypes, by affected structure or process

The chemical reactions and pathways resulting in the formation of an antibiotic, a substance produced by or derived from certain fungi, bacteria, and other organisms, that can destroy or inhibit the growth of other microorganisms.

Identifier: GO:0017000
Synonyms: antibiotic anabolism; antibiotic biosynthesis; antibiotic formation; antibiotic synthesis
Parent terms: is a biosynthetic process; is a antibiotic metabolic process
Aspect: biological process

Genes whose perturbation gives this phenotype (1):
- tp53 (tumor protein p53): (increased rate) tp53<zdf1/zdf1> ZDB-PUB-220108-1
